Organism: Mus musculus
Source: Gene Ontology annotations
Aspect: biological process
Evidence codes: IMP mutant phenotype

Genes annotated directly (1):
- Akap5 (A kinase anchor protein 5): acts upstream of or within, IMP (occurs in acinar cell; occurs in parotid gland) PMID:20164376

GO term: amylase secretion
The controlled release of amylase from a cell.
Identifier: GO:0036394
Synonyms: amylase release
Parent terms: is a protein secretion
